Organism: Homo sapiens
Source: Enrichr library Reactome Pathways 2024
Set type: genes taking part in a curated pathway
Resource: https://reactome.org/download-data

Genes (9):
- IRS1 (insulin receptor substrate 1)
- IRS2 (insulin receptor substrate 2)
- NGF (nerve growth factor)
- NTRK1 (neurotrophic receptor tyrosine kinase 1)
- PIK3CA (phosphatidylinositol-4,5-bisphosphate 3-kinase catalytic subunit alpha)
- PIK3CB (phosphatidylinositol-4,5-bisphosphate 3-kinase catalytic subunit beta)
- PIK3R1 (phosphoinositide-3-kinase regulatory subunit 1)
- PIK3R2 (phosphoinositide-3-kinase regulatory subunit 2)
- RHOA (ras homolog family member A)

Gene set: PI3K AKT Activation
